Organism: Bos taurus
Source: Gene Ontology annotations
Aspect: molecular function
Evidence codes: IEA electronic annotation

Genes annotated directly (2):
- AMY2B: enables, IEA
- LOC539383 (alpha-amylase 2B): enables, IEA

GO term: amylase activity
Catalysis of the hydrolysis of amylose or an amylose derivative.
Identifier: GO:0016160
Parent terms: is a hydrolase activity, hydrolyzing O-glycosyl compounds
Child terms with annotated genes: alpha-amylase activity (2)
